positive regulation of cardiac ventricle development
Mus musculus, Gene Ontology annotations

Any process that activates or increases the frequency, rate or extent of cardiac ventricle development.

Identifier: GO:1904414
Synonyms: up regulation of cardiac ventricle development; up-regulation of cardiac ventricle development; upregulation of cardiac ventricle development
Parent terms: is a positive regulation of developmental process; is a positive regulation of multicellular organismal process; is a regulation of cardiac ventricle development
Regulates: positively regulates cardiac ventricle development
Aspect: biological process
Evidence codes: IMP mutant phenotype

Genes annotated directly (1):
- Bmpr1a (bone morphogenetic protein receptor, type 1A): involved in, IMP PMID:18667463
